Organism: Xenopus tropicalis
Source: Alliance of Genome Resources disease annotations
Evidence codes: IEA electronic annotation

Associated genes (15):
- ascc3 (activating signal cointegrator 1 complex subunit 3): implicated via orthology, IEA based on ASCC3 (Hsa)
- casp2 (caspase 2): implicated via orthology, IEA based on CASP2 (Hsa)
- cntnap1 (contactin associated protein 1): implicated via orthology, IEA based on Nrx-IV (Dme)
- cntnap2 (contactin associated protein 2): implicated via orthology, IEA based on Nrx-IV (Dme)
- cntnap4 (contactin associated protein family member 4): implicated via orthology, IEA based on Nrx-IV (Dme)
- cntnap5 (contactin associated protein family member 5): implicated via orthology, IEA based on Nrx-IV (Dme)
- crbn (cereblon): implicated via orthology, IEA based on Crbn (Mmu), ohgt (Dme)
- dhx9 (DEAH-box helicase 9): implicated via orthology, IEA based on DHX9 (Hsa)
- pgap1 (post-GPI attachment to proteins 1): implicated via orthology, IEA based on PGAP1 (Hsa)
- pigg (phosphatidylinositol glycan anchor biosynthesis class G): implicated via orthology, IEA based on PIGG (Hsa)
- pus3 (pseudouridine synthase 3): implicated via orthology, IEA based on PUS3 (Hsa)
- sgsm3 (small G protein signaling modulator 3): implicated via orthology, IEA based on SGSM3 (Hsa)
- tpr (translocated promoter region, nuclear basket protein): implicated via orthology, IEA based on TPR (Hsa)
- wdr11 (WD repeat domain 11): implicated via orthology, IEA based on WDR11 (Hsa)
- zc3h14 (zinc finger CCCH-type containing 14): implicated via orthology, IEA based on Nab2 (Dme)

Further genes annotated to more specific terms (99):
- alkbh8 (alkB homolog 8, tRNA methyltransferase)
- ank3 (ankyrin 3, node of Ranvier (ankyrin G))
- apc2 (adenomatosis polyposis coli 2)
- atp9a (ATPase, class II, type 9A)
- cacna2d2 (calcium voltage-gated channel auxiliary subunit alpha2delta 2)
- camk2a (calcium/calmodulin dependent protein kinase (CaM kinase) II alpha)
- cc2d1a (coiled-coil and C2 domain containing 1A)
- cdk10 (cyclin-dependent kinase 10)
- cep104 (centrosomal protein 104kDa)
- edc3 (enhancer of mRNA decapping 3)
- eef1d (eukaryotic translation elongation factor 1 delta (guanine nucleotide exchange protein))
- eefsec (eukaryotic elongation factor, selenocysteine-tRNA-specific)
- eif3f (eukaryotic translation initiation factor 3 subunit F)
- eipr1 (EARP complex and GARP complex interacting protein 1)
- elfn1 (extracellular leucine-rich repeat and fibronectin type III domain containing 1)
- elp2 (elongator acetyltransferase complex subunit 2)
- epg5 (ectopic P-granules autophagy protein 5 homolog)
- fam177a1 (family with sequence similarity 177 member A1)
- fbxo31 (F-box protein 31)
- ferry3 (FERRY endosomal RAB5 effector complex subunit 3)
- flvcr1 (FLVCR choline and heme transporter 1)
- fmn2 (formin 2)
- fsd1l (fibronectin type III and SPRY domain containing 1-like)
- gemin4 (gem nuclear organelle associated protein 4)
- gemin5 (gem nuclear organelle associated protein 5)
- gon4l (gon-4-like)
- gpt2 (glutamic-pyruvate transaminase (alanine aminotransferase) 2)
- gria1 (glutamate receptor, ionotropic, AMPA 1)
- grik2 (glutamate receptor, ionotropic, kainate 2)
- grin1 (glutamate ionotropic receptor NMDA type subunit 1)
- gtf3c3 (general transcription factor IIIC subunit 3)
- herc2 (HECT and RLD domain containing E3 ubiquitin protein ligase 2)
- hnmt (histamine N-methyltransferase)
- impa1 (inositol(myo)-1(or 4)-monophosphatase 1)
- inpp4a (inositol polyphosphate-4-phosphatase type I A)
- ints11 (integrator complex subunit 11)
- kcnma1 (potassium calcium-activated channel subfamily M alpha 1)
- kdm5b (lysine demethylase 5B)
- kics2 (chromosome 12 open reading frame 66KICSTOR subunit 2)
- kptn (kaptin (actin binding protein))
- lingo1 (leucine rich repeat and Ig domain containing 1)
- lins1 (lines homolog 1)
- lman2l (lectin, mannose-binding 2-like)
- lsm1 (LSM1 homolog, mRNA degradation associated)
- man1b1 (mannosidase, alpha, class 1B, member 1)
- mboat7 (membrane bound O-acyltransferase domain containing 7)
- med23 (mediator complex subunit 23)
- mettl23 (methyltransferase 23, arginine)
- mettl5 (methyltransferase 5, N6-adenosine)
- minpp1 (multiple inositol-polyphosphate phosphatase 1)
- naa20 (N(alpha)-acetyltransferase 20, NatB catalytic subunit)
- nav3 (neuron navigator 3)
- ndst1 (N-deacetylase/N-sulfotransferase (heparan glucosaminyl) 1)
- nsun2 (NOP2/Sun RNA methyltransferase 2)
- nsun6 (NOP2/Sun RNA methyltransferase 6)
- pan2 (poly(A) specific ribonuclease subunit PAN2)
- pgap2 (post-GPI attachment to proteins 2)
- pgap3 (post-GPI attachment to proteins 3)
- pgbd5 (piggyBac transposable element derived 5)
- pidd1 (p53-induced death domain protein 1)
- pigo (phosphatidylinositol glycan anchor biosynthesis class O)
- pigv (phosphatidylinositol glycan anchor biosynthesis class V)
- pigw (phosphatidylinositol glycan anchor biosynthesis class W)
- pigy (phosphatidylinositol glycan anchor biosynthesis class Y)
- prss12 (serine protease 12)
- psmc1 (proteasome 26S subunit, ATPase 1)
- pus7 (pseudouridine synthase 7)
- rbl2 (retinoblastoma-like 2)
- rbsn (rabenosyn, RAB effector)
- rps6kc1 (ribosomal protein S6 kinase, 52kDa, polypeptide 1)
- rsrc1 (arginine/serine-rich coiled-coil 1)
- rusc2 (RUN and SH3 domain containing 2)
- sars1 (seryl-tRNA synthetase 1)
- slc1a4 (solute carrier family 1 (glutamate/neutral amino acid transporter), member 4)
- slc6a17 (solute carrier family 6 member 17)
- snx27 (sorting nexin family member 27)
- spout1 (SPOUT domain containing methyltransferase 1)
- st3gal3 (ST3 beta-galactoside alpha-2,3-sialyltransferase 3)
- taf13 (TATA-box binding protein associated factor 13)
- taf2 (TATA-box binding protein associated factor 2)
- tbcd (tubulin folding cofactor D)
- tbck (TBC1 domain containing kinase)
- tecr (trans-2,3-enoyl-CoA reductase)
- tiam1 (T cell lymphoma invasion and metastasis)
- tmx2 (thioredoxin related transmembrane protein 2)
- tnik (TRAF2 and NCK interacting kinase)
- trappc12 (trafficking protein particle complex subunit 12)
- trappc6a (trafficking protein particle complex subunit 6A)
- trappc6b (trafficking protein particle complex subunit 6B)
- trappc9 (trafficking protein particle complex subunit 9)
- trmt1 (tRNA methyltransferase 1)
- tti2 (TELO2 interacting protein 2)
- tusc3 (tumor suppressor candidate 3)
- ufc1 (ubiquitin-fold modifier conjugating enzyme 1)
- unc13a (unc-13 homolog A)
- vars1 (valyl-tRNA synthetase 1)
- wars2 (tryptophanyl tRNA synthetase 2, mitochondrial)
- washc4 (WASH complex subunit 4)
- zbtb11 (zinc finger and BTB domain containing 11)

Disease: autosomal recessive intellectual developmental disorder
A intellectual disability characterized by an autosomal recessive inheritance pattern.
Identifier: DOID:0060308
Synonyms: autosomal recessive mental retardation; autosomal recessive non-syndromic intellectual disability; autosomal recessive non-syndromic mental retardation
Parent terms: is a autosomal recessive disease; is a intellectual disability
Child terms with annotated genes: neurodevelopmental disorder with microcephaly, absent speech, and hypotonia (1); neurodevelopmental disorder with parkinsonism or other movement abnormalities (1); Damseh-Danson neurodevelopmental disorder (1); neurodevelopmental disorder with microcephaly, epilepsy, and brain atrophy (2); infantile hypotonia with psychomotor retardation and characteristic facies-3 (1); autosomal recessive intellectual developmental disorder 82 (1); autosomal recessive intellectual developmental disorder 83 (1); Brunet-Wagner neurodevelopmental syndrome (1); Kariminejad neurodevelopmental syndrome (1); neurodevelopmental disorder with hypotonia, epilepsy, and absent speech (1); neurodevelopmental disorder with spasticity and poor growth (1); early onset progressive encephalopathy with brain atrophy and thin corpus callosum (1); hyperphosphatasia with impaired intellectual development syndrome (6); neurodevelopmental disorder with cerebellar atrophy and motor dysfunction (1); neurodevelopmental disorder with language delay and seizures (1); spastic tetraplegia, thin corpus callosum, and progressive microcephaly (1); neurodevelopmental disorder with spastic paraplegia and microcephaly (1); neurodevelopmental disorder with seizures, hypotonia, and variable spasticity (1); neurodevelopmental disorder with spasticity, thin corpus callosum, and decreased brain white matter (1); developmental delay with variable cardiac and renal congenital anomalies and dysmorphic facies (1); Al Kaissi syndrome (1); autosomal recessive neurodevelopmental disorder with or without hyperkinetic movements and seizures (1); cerebellar atrophy, developmental delay, and seizures (1); cerebellar atrophy with seizures and variable developmental delay (1); early-onset progressive encephalopathy with brain atrophy and spasticity (1); mitochondrial neurodevelopmental disorder with abnormal movements and lactic acidosis, with or without seizures (1); neurodevelopmental disorder with microcephaly, ataxia, and seizures (1); neurodevelopmental disorder with microcephaly, seizures, and cortical atrophy (1); Dursun-Ozgul neurodevelopmental syndrome (1); FICUS syndrome (1); Li-Takada-Miyake syndrome (1); neurodevelopmental disorder with dysmorphic facies, brain anomalies, and seizures (1); neurodevelopmental disorder with growth impairment, quadriparesis, and poor or absent speech (1); neurodevelopmental disorder with poor growth, seizures, and brain abnormalities (1); neurodevelopmental disorder with poor or absent speech, dysmorphic facies, and behavioral abnormalities (1); neurodevelopmental disorder with progressive spasticity and brain abnormalities (1); neurodevelopmental disorder with seizures, spastic tetraparesis, and vision impairment (1); neurodevelopmental disorder with thin corpus callosum, hypotonia, and absent language (1); neurodevelopmental disorder with white matter abnormalities and gait disturbance (1); neurodevelopmental disorder with microcephaly, cortical malformations, and spasticity (1); autosomal recessive intellectual developmental disorder 61 (1); autosomal recessive intellectual developmental disorder 72 (1); Rafiq syndrome (1); autosomal recessive intellectual developmental disorder 13 (1); neurodevelopmental disorder with brain abnormalities, poor growth, and dysmorphic facies (1); autosomal recessive intellectual developmental disorder 1 (1); autosomal recessive intellectual developmental disorder 2 (1); autosomal recessive intellectual developmental disorder 3 (1); autosomal recessive intellectual developmental disorder 12 (1); autosomal recessive intellectual developmental disorder 5 (1); autosomal recessive intellectual developmental disorder 6 (1); autosomal recessive intellectual developmental disorder 7 (1); autosomal recessive intellectual developmental disorder 14 (1); autosomal recessive intellectual developmental disorder 18 (1); autosomal recessive intellectual developmental disorder 27 (1); autosomal recessive intellectual developmental disorder 37 (1); autosomal recessive intellectual developmental disorder 38 (1); autosomal recessive intellectual developmental disorder 39 (1); autosomal recessive intellectual developmental disorder 40 (1); autosomal recessive intellectual developmental disorder 41 (1)
